ZNF354A (zinc finger protein 354A)
Homo sapiens, ChEA3 tissue library, adipose

Content: genes co-expressed with the factor in samples of this tissue

Co-expressed genes (300):
MICU2 ABHD10 TMED5 ABCB10 TCAIM LYPLA1 FASTKD1 TRMT10C THNSL1 DCPH1 TXLNG UBQLN1 TOMM70 PDSS2 MRPL50 HADHB RMND1 TMCO1 NKIRAS1 OSBPL11 GFM1 KYAT3 ARL6IP1 TIGD7 POLR2B
CASP7 CYCS RPE SOWAHC MOSPD2 FASTKD3 HADHA IARS2 ALG6 CAAP1 TMEM167A MRPL1 LACTB2 MRPS35 PPP1R3D PUS3 HSD17B12 ABRAXAS2 ACAA2 ACER3 NCOA4 ZFP28 COIL SLC25A46 RBBP9
CCDC126 VAMP7 CHCHD7 AK3 PRELID3B THAP1 SAXO6 ZNF613 AASDH ATAD1 LIMS1 MRPL35 IBTK GPR180 TFAM TEFM DLAT RANBP6 MRPS10 UBA3 MTERF3 PLEKHA8P1 ZNF582 IMMT MTFR1
ECHDC1 AGK FASTKD2 USO1 RBM18 ETFDH MBLAC2 MOGAT1 ZNF879 PSMA4 DNAJC28 EIF2S1 TMEM69 SLC30A9 AASDHPPT NDUFAF7 IDI1 VPS45 COQ2 TSNAX TBK1 ACSL3 ABCD3 QRSL1 DCLRE1A
ARL6 BTBD1 CTD-2561J22.2 FBXO8 LTV1 DDX20 PNPLA8 ACADM SCARB2 AP1AR CUL2 RMDN2 GLO1 HSDL2 ARMC1 ZC3H15 RRN3 SLC30A6 GHITM ZNF195 TIPRL NDUFAF4 ELMOD2 KIF21A BBOX1
ZNF271P ACSL4 CETN2 DLD RARS2 GUF1 HMGCS1 SPRTN ORC5 THAP9 LNPK ZBED8L STRAP UFM1 DCTN4 ACTR6 MTRF1 PDHX CMTR2 VEZT OSGEPL1 RPRD1A ATMIN IDH1 CCDC43
BAG5 PDIK1L PSMD10 RHOT1 GAS2L3 CDC40 WDCP ACAD8 TRAPPC13 RFK ZMPSTE24 ASF1A LZIC ALG9 C2orf69 AZI2 ZNF155 TDG GIN1 HSD17B4 ATP6V1D GFPT1 C10orf88 STARD4 LYRM2
SLC9A6 ZBTB6 DAP3 ETFA DDIT4L PPTC7 PLIN2 LDAH YME1L1 ZNF260 SCOC PGRMC1 ZYG11B DIXDC1 SLC67A2 OXSM GTF2E1 MPC1 CPSF3 ZUP1 TWF1 ATP5PB AGPS CEP20 GRPEL2
MRPL44 WSB2 FERRY3 MMADHC SLC71A1 RTN4IP1 ZNF610 HLTF MTRES1 C5orf22 CISD2 MRPS9 TIMM17A BCKDHB ME1 PCGF6 PDCD6IP MIS12 RAD17 PSMA1 ZNF92 FAR2 ANKDD1B PPP4R2 VTA1
JKAMP PRXL2A ISCA1 LRPPRC KLHL20 CD96 UPRT SLC39A6 TCP1 REN DENR SLC25A13 MKRN2 SUCLA2 ZCCHC10 C5orf15 CAPZA1 HSPD1 UQCRC2 OLA1 TAF9 GFM2 CCNG1 HSDL1 SELENOI
RDH14 PCK1 COPS3 FBXO28 ARL6IP5 SHLD3 VPS37A CHCHD3 STYX TRMT10A FIG4 DHX32 SHLD2 DECR1 AKAP5 GBE1 RNF170 AK6 ITFG1 ZW10 METTL18 UBE2A FASTKD5 GSTA4 ORMDL1
ISOC1 CYP51A1 CACYBP UHMK1 TMEM135 PANK1 ABCE1 ASNSD1 CTD-2021K4.1 KBTBD6 ZNF189 DUS4L MIEF1 MRPL47 NRDC MED7 RWDD4 ZNF589 SCP2 PEX12 SLC35A5 ZNF416 ZNF770 SNRNP27 INSIG1
